Organism: Homo sapiens
Source: Enrichr library PanglaoDB Augmented 2021
Set type: marker genes of a cell type
Resource: https://panglaodb.se/

Genes (203):
A1CF, ABCC2, ABCG2, ABCG5, ABCG8, ABHD11, ACE2, ACSL5, ADGRG7, ADH1C, ADH6, ALDOB, ALPI, ANKS4B, ANPEP, APOA1, APOA4, APOB, APOBEC1, APOC3, AQP1, AQP10, AQP11, AQP7, AQP8,
ART3, ASCL2, ASPN, BEST4, CA1, CASP6, CBR1, CCL15, CCL15-CCL14, CCL25, CD36, CD55, CDC42EP5, CDH17, CDH19, CDHR2, CDHR5, CDO1, CDX1, CDX2, CEACAM1, CES2, CLCA1, CLDN15, CLDN2,
CLRN3, COL18A1, COL20A1, CPS1, CREB3L3, CTRB1, CYBRD1, CYP2C18, CYP2C19, CYP3A4, CYP3A7, CYP4F12, CYP4F2, DAB1, DDC, DEFA5, DEFA6, DEGS2, DGAT1, DGAT2, DMBT1, DPP4, EHF, ELF3, ENPP7,
ENTPD8, EPHX2, EPS8L3, FABP1, FABP2, FABP6, FAHD1, FBP2, FERMT1, FLOT2, FUOM, G0S2, GATA4, GBA3, GFRA2, GIPC2, GJB1, GLS, GPX2, GSTA1, GSTA2, GSTM3, GUCA2A, GUCA2B, GULP1,
HMGCS2, HMOX1, HNF1A, HNF4A, IHH, ISX, KHK, KLF5, KRT20, KRTCAP3, L1CAM, LCT, LGALS2, LGALS4, LRRC31, LYPD8, MAOA, MEP1A, MOGAT2, MTND4P20, MTTP, MUC13, MUC17, MYO1A, NAT2,
NHERF4, NKD2, NLRP6, NPC1L1, NR0B2, NR1H4, NR1I2, NR1I3, NR5A2, OTC, PCK1, PDHA1, PDZK1, PHGR1, PLA2G12B, PLA2G2A, PLIN2, PLIN3, PMEPA1, PNLIPRP2, PPARG, PPP1R14D, PRAP1, PRR15L, PRSS2,
RBP2, REG1A, REG3A, RGMB, RNF186, S100G, SDSL, SGK2, SI, SLC10A2, SLC11A2, SLC13A2, SLC15A1, SLC17A4, SLC23A1, SLC26A2, SLC26A3, SLC28A1, SLC28A2, SLC2A2, SLC2A5, SLC30A10, SLC35F1, SLC39A5, SLC40A1,
SLC51A, SLC51B, SLC52A1, SLC5A1, SMOC2, SOX10, SPINK1, SPON2, TM4SF4, TM4SF5, TM6SF2, TMC4, TMEM45B, TMEM82, TMIGD1, TREH, TRIM15, TRIM31, TRPM6, TSPAN8, TTC7A, UGT2A3, UGT2B17, UGT2B7, VDR,
VIL1, VNN1, ZG16

Gene list: Enterocytes
